# hypophosphatemic rickets

Organism: Homo sapiens
Source: Harmonizome dataset HPO Gene-Disease Associations
Set type: phenotype
Association: gene-phenotype associations by mapping disease genes to disease phenotypes
Measurement: association by data aggregation

Genes (10):
- ABCC6 (ATP binding cassette subfamily C member 6)
- CLCN5 (Cl-/H+ antiporter 5)
- CTNS (cystinosin, lysosomal cystine transporter)
- DMP1 (dentin matrix acidic phosphoprotein 1)
- ENPP1 (ectonucleotide pyrophosphatase/phosphodiesterase 1)
- FAH (fumarylacetoacetate hydrolase)
- HRAS (HRas proto-oncogene, GTPase)
- KRAS (KRas proto-oncogene, GTPase)
- PHEX (phosphate regulating endopeptidase X-linked)
- SLC34A3 (solute carrier family 34 member 3)

Link: http://compbio.charite.de/hpoweb/showterm?id=HP:0004912
